GO term: L-ornithine transaminase activity
Species: Gallus gallus
Database: Gene Ontology annotations
Description: Catalysis of the reaction: a 2-oxocarboxylate + L-ornithine = L-glutamate 5-semialdehyde + an L-alpha-amino acid.
Identifier: GO:0004587
Synonyms: ornithine aminotransferase activity; ornithine-oxo-acid aminotransferase activity
Parent terms: is a transaminase activity
Aspect: molecular function
Evidence codes: IEA electronic annotation

Genes annotated directly (1):
- OAT (ornithine aminotransferase): enables, IEA
